Organism: Homo sapiens
Source: HGNC gene groups

Subfamily A (3):
ADGRA1, ADGRA2, ADGRA3

Subfamily B (3):
ADGRB2, ADGRB1, ADGRB3

Subfamily C (3):
- CELSR1 (cadherin EGF LAG seven-pass G-type receptor 1)
- CELSR2 (cadherin EGF LAG seven-pass G-type receptor 2)
- CELSR3 (cadherin EGF LAG seven-pass G-type receptor 3)

Subfamily D (2):
ADGRD1, ADGRD2

Subfamily E (5):
ADGRE5, ADGRE4P, ADGRE1, ADGRE2, ADGRE3

Subfamily F (5):
- ADGRF1
- ADGRF2P
- ADGRF3
- ADGRF4
- ADGRF5

Subfamily (7):
ADGRG1 ADGRG2 ADGRG3 ADGRG4 ADGRG5 ADGRG6 ADGRG7

Subfamily L (4):
- ADGRL2
- ADGRL3
- ADGRL1
- ADGRL4

Subfamily V (1):
- ADGRV1

Gene group: Adhesion G protein-coupled receptors (ADGR)
Adhesion GPCRs are structurally identified on the basis of a large extracellular region, similar to the Class B GPCR, but which is linked to the 7TM region by a 'stalk' motif containing a GPCR proteolytic site. The N-terminus often shares structural homology with proteins such as lectins and immunoglobulins, leading to the term adhesion GPCR. References: PMID:25424900, PMID:25713288.
Identifier: HGNC group 790
Parent terms: subgroup of G protein-coupled receptors, Class B secretin-like
Child terms with annotated genes: Adhesion G protein-coupled receptors, subfamily A (ADGRA) (3); Adhesion G protein-coupled receptors, subfamily B (ADGRB) (3); Adhesion G protein-coupled receptors, subfamily C (ADGRC) (3); Adhesion G protein-coupled receptors, subfamily D (ADGRD) (2); Adhesion G protein-coupled receptors, subfamily E (ADGRE) (5); Adhesion G protein-coupled receptors, subfamily F (ADGRF) (5); Adhesion G protein-coupled receptors, subfamily G (ADGRG) (7); Adhesion G protein-coupled receptors, subfamily L (ADGRL) (4); Adhesion G protein-coupled receptors, subfamily V (ADGRV) (1)
